GO term: cellular bud neck contractile ring
Species: Saccharomyces cerevisiae S288C
Database: Gene Ontology annotations
Description: A contractile ring, i.e. a cytoskeletal structure composed of actin filaments and myosin, that forms beneath the plasma membrane at the mother-bud neck in mitotic cells that divide by budding in preparation for completing cytokinesis. An example of this structure is found in Saccharomyces cerevisiae.
Identifier: GO:0000142
Synonyms: neck ring
Parent terms: is a mitotic actomyosin contractile ring; part of cellular bud neck
Aspect: cellular component
Evidence codes: IBA biological aspect of ancestor; IDA direct assay

Genes annotated directly (14):
- ACT1 (actin): located in, IDA PMID:3967297; IDA PMID:8163554
- BUD3 (Bud3p): located in, IDA PMID:7730410
- BUD4 (Bud4p): is active in, IBA | located in, IDA PMID:22553209
- CAP2 (F-actin-capping protein subunit beta): located in, IDA PMID:36729023
- CYK3 (Cyk3p): located in, IDA PMID:21498574
- GRR1 (SCF ubiquitin ligase complex subunit GRR1): located in, IDA PMID:11080155; IDA PMID:15775961
- HOF1 (formin-binding protein HOF1): located in, IDA PMID:15775961; IDA PMID:21498574; IDA PMID:23468521; IDA PMID:24451263; 1 more
- INN1 (Inn1p): located in, IDA PMID:18344988
- IQG1 (Iqg1p): located in, IDA PMID:10873803; IDA PMID:9382845; IDA PMID:9442111; IDA PMID:9950677
- MLC1 (Mlc1p): located in, IDA PMID:11082046
- MLC2 (Mlc2p): located in, IDA PMID:15210731
- MYO1 (myosin 1): located in, IDA PMID:9442111
- TPM1 (tropomyosin TPM1): located in, IDA PMID:9864365
- TPM2 (tropomyosin TPM2): located in, IDA PMID:9864365
